Gene set: transcription coactivator binding
Species: Homo sapiens
Database: Harmonizome dataset GO Molecular Function Annotations 2025
Description: Interacting selectively and non-covalently with a transcription coactivator, any protein involved in positive regulation of transcription via protein-protein interactions with transcription factors and other proteins that positively regulate transcription. Transcription coactivators do not bind DNA directly, but rather mediate protein-protein interactions between activating transcription factors and the basal transcription machinery. (Gene Ontology, GO_0001223)
Link: http://amigo.geneontology.org/amigo/term/GO:0001223
Set type: molecular function
Association: gene-molecular function associations from curated gene annotations
Measurement: association by literature curation

Genes (37):
STAT6, SMAD4, HAND2, ZBTB17, RPL23, SMAD3, NFKB1, ZBTB8A, CCNT2, MED6, RUNX1, RARA, MED25, DHDDS, ESR1, PPARD, TEAD2, RELA, FLYWCH1, VGLL4, TRERF1, HIF1A, EPAS1, MBD4, PGR,
GATA6, AHR, THRB, AREG, TERT, ZBTB49, CREBBP, STAT1, ATF7, EP300, CDK9, RORA
